hsa-miR-4749-3p
Homo sapiens, Harmonizome dataset TargetScan Predicted Nonconserved microRNA Targets

Link: http://www.targetscan.org/cgi-bin/targetscan/vert_70/targetscan.cgi?mirg=hsa-miR-4749-3p
Set type: microRNA
Association: target gene-microRNA associations predicted using nonconserved miRNA seed sequences
Measurement: association by computational motif search

Genes (458):
PRR18 SCMH1 AARD SMIM21 NODAL SH2D3C BCO2 RPL36A PDZD11 NADK2 FGFBP3 DHX57 JUN ZNF502 SSR2 GSS PREP ATF7IP2 SDHAF1 NMRAL1 INO80D MEX3A RNF40 CLEC11A RNF112
NDUFB5 CCDC88B STS TMEM129 IPMK TNFAIP8 TRPC1 PBRM1 DACT1 GIMAP6 OTUD6A TANGO2 MTPN EFEMP2 STARD8 NIPSNAP1 TMED1 DNAAF8 NR2E3 GAL3ST4 NEUROG2 PATZ1 MPPED1 PRMT2 RFLNA
EMP2 TRPV3 HARS2 USH1G CNKSR2 STRN ARMC8 STYXL2 CCDC69 SLC5A10 PIM1 FAT2 ADGRA1 ULK3 SUMF1 ELMOD3 YIF1B ZNF664-RFLNA HOGA1 CLEC2L GDF2 ULBP1 FGD3 DMTN TRIM63
RHBG PIP4P1 GASK1A RBSN DLL3 SNX22 ARID3B SLC6A16 XPC ESR2 SYNC GANAB F8 G6PC3 ARMH1 OLFML2A GEN1 SMLR1 C16orf90 RAPGEF1 LIMD1 RPL27A SFXN5 SLC17A1 USP5
ETV5 STN1 ALOX15 IFT38 IFITM10 NUPR1 FAM217B ADAMTS6 WDR20 USB1 HID1 BAHD1 PGAM1 P2RX6 PGBD5 HOMEZ MED1 PGAM4 KLHL22 RPRD1A NKX3-1 GFAP PCARE NOLC1 LRFN4
ESAM SNN FBXO2 NEURL1 HSPBP1 SYNPO TOMM40 HDAC6 LZTS2 PLPP6 DSC1 GGA3 POU6F1 IL13 B4GALNT4 AK5 KCNG4 BICRA USP37 DGAT2L6 GABRA1 C10orf71 PKP3 DAZAP2 MMP15
MRGBP SERPINA4 BDKRB2 PAPOLB TAFA4 MAFG ITPK1 PRAMEF8 SSNA1 CHD8 CA13 EREG EIF4G1 BAIAP2 DIPK2B IFNLR1 GPD1 ADGRG3 WNT10B COL23A1 CGREF1 TMUB1 SLC45A3 PIAS4 FRMD8
CD109 ATP1A4 PKP1 PPP6R2 ACOX1 SNX20 UROC1 FURIN B9D1 CD34 MYB FUBP3 PEX19 ZC4H2 SPDEF TLCD5 NUDT18 NKTR CCDC140 NKD1 GPSM1 RAB3D DND1 SH2D1B AP3D1
CYTH2 ANO4 TTC28 ATF5 NOTCH2NLA SLC36A2 INO80 KLHL25 UQCC3 TPBGL QSOX2 LMOD3 MAPK8IP1 ST3GAL1 TFDP2 CIAO1 TFE3 TFEB FBXO40 FBXL20 CFAP44 RELB HDGF LOXL1 PPIL2
DIRAS2 CHFR SEC24C ZNF517 CIT NALF2 KBTBD12 ADGRL1 OPN1MW FZD4 ELFN1 CRIP2 NKAIN1 PTPRU MAP3K12 ABHD6 SEC61A1 GJC2 HHAT THUMPD1 VSTM4 SRP19 F7 ZNF444 MMP14
SHROOM2 SCN2B ZNF319 CDH23 CDH5 FBXL16 CAMTA1 KLHL42 MYO1E BATF MAZ PDRG1 DEDD2 SERAC1 MTSS2 SYT12 ZBTB40 NUAK1 EFNB3 ASF1B LRRC8A GSG1L EEPD1 CACFD1 ALDH5A1
CAPS UBE2J2 SSC5D KLHL3 CD247 PHF21A GALNT16 PHETA1 SLC25A35 INPP4A VMAC LINC02908 INPP5F SRD5A2 SUN2 BRD1 COTL1 TMEM140 ATAD3A POLA2 SARM1 RPS6KL1 SEC16B MTCP1 TOX4
NLK POFUT2 CCNJL RFX2 RAP1GAP SLC38A12 SCRT2 PHF21B CST9 RASL10B FBXL19 RNF224 NCAM1 FAM114A1 PRY2 APLN ZNF304 NPDC1 SMURF2 ZNF346 RCAN2 POMT2 SLC1A2 TBC1D5 PRY
MEF2D LRRC56 SLC16A2 CRMP1 MAP3K20 TRAF1 MID1 RASGEF1A MICAL3 PABIR2 IPO8 ZNF71 CERS1 HCN3 SLC25A30 HYCC2 AP1B1 GRK2 PIP4K2B CLIP1 MGAT5B TPCN2 WNT9B MICOS10 TRAK1
NECTIN1 DCAF11 ZNF48 RBFOX1 SLC6A8 SNX8 AMZ1 RNF222 PODXL2 CACHD1 ERF PDPR TRABD2B POU2F1 CTNNBIP1 CHID1 EXTL3 CAMK2B SLC29A4 DCAF8 ARL1 PRKACG C1QTNF1 ABTB2 MBD1
TNS1 AHCY CAMKV CD6 LIMD2 STC2 SPOCK2 OTX2 GABPB2 JPH2 ADAMTS17 HHIPL1 IGLON5 GPA33 CISD3 ROM1 PLEKHO2 RRP36 ZNF174 PHB1 VPS45 ALDH3B2 PTCD2 SMIM5 ORMDL1
KRI1 FAM169BP MKNK2 ZNF440 SURF4 SSTR3 AP1M2 GSTM5 MED13 POFUT1 CD59 CYP4F22 NDUFA11 TUB APC2 WDR73 PDE4A RPS6KA4 ERAS PRKAG1 ANKRD11 TMEM63A HPSE2 RAB6B LARP4
TMEM263 TSPAN11 RIMKLB KCNE3 AGFG2 AGO1 ZC3HAV1 ST7L LRRC2 PLCD4 NRP2 LCLAT1 MCTS1 QDPR PDE2A RER1 SOX3 TMEM231 LRRFIP1 ZBTB10 OAZ3 SDHC DCBLD2 SLC38A4 RNF167
GYG2 DGKQ TRPC5OS KLK12 CACNG7 AMPD2 TMEM248 MAU2
